Organism: Macaca mulatta
Source: Gene Ontology annotations
Aspect: molecular function
Evidence codes: IBA biological aspect of ancestor; IEA electronic annotation; ISS sequence or structural similarity

Genes annotated directly (5):
- LOC704249 (phosphoglycerate kinase 1 pseudogene): enables, IBA
- MYO1B (myosin IB): enables, IEA; ISS
- NLRP3 (NLR family pyrin domain containing 3): enables, ISS; IEA
- PGK1 (phosphoglycerate kinase 1): enables, IBA
- PGK2 (phosphoglycerate kinase 2): enables, IBA

Genes annotated directly: enables, IEA (1171):
A0A1D5Q0Q7, A0A1D5QAL8, A0A1D5RI02, A0A5F7ZP35, A0A5F7ZQY8, A0A5F7ZRZ2, A0A5F7ZZA2, A0A5F8A3Q1, A0A5F8A4Z4, A0A5F8A759, A0A5F8AJS7, AAK1, AARS1, AARS2, ABCA1, ABCA12, ABCA13, ABCA2, ABCA3, ABCA4, ABCA5, ABCA6, ABCA7, ABCA8, ABCA9,
ABCB1, ABCB10, ABCB11, ABCB4, ABCB5, ABCB6, ABCB7, ABCB8, ABCB9, ABCC1, ABCC10, ABCC11, ABCC12, ABCC13, ABCC2, ABCC3, ABCC4, ABCC5, ABCC6, ABCC8, ABCC9, ABCG1, ABCG2, ABCG4, ABL1,
ABL2, ACACA, ACACB, ACOT12, ACTC1, ACVR1, ACVR1B, ACVR1C, ACVR2A, ACVR2B, ACVRL1, ADCK5, ADCY4, AFG1L, AFG2A, AFG3L2, AK1, AK2, AK3, AK4, AK5, AK6, AK7, AK8, AK9,
AKT1, AKT2, AKT3, ALDH18A1, ALK, ALPK1, ALPK2, AMHR2, ARAF, ASCC3, ASS1, ATAD1, ATAD2, ATAD2B, ATAD5, ATG9A, ATP10A, ATP10B, ATP10D, ATP11A, ATP11B, ATP11C, ATP12A, ATP13A1, ATP13A2,
ATP13A3, ATP13A4, ATP13A5, ATP1A1, ATP1A2, ATP1A3, ATP1A4, ATP2A1, ATP2A2, ATP2A3, ATP2B1, ATP2B2, ATP2B3, ATP2B4, ATP2C1, ATP2C2, ATP4A, ATP5F1B, ATP6V1A, ATP6V1B1, ATP6V1B2, ATP7A, ATP7B, ATP8A1, ATP8A2,
ATP8B1, ATP8B2, ATP8B3, ATP8B4, ATP9A, ATP9B, ATRX, AURKA, AURKB, AURKC, AXL, BBS10, BCKDK, BCS1L, BLK, BLM, BMP2K, BMPR1A, BMPR1B, BMPR2, BMX, BRAF, BRIP1, BRSK1, BRSK2,
BTAF1, BTK, BUB1, C15H9orf78, CAD, CAMK1, CAMK1D, CAMK1G, CAMK2A, CAMK2B, CAMK2D, CAMK2G, CAMK4, CAMKK1, CAMKK2, CAMKV, CAPRIN1, CARNS1, CARS1, CARS2, CASK, CCT2, CCT3, CCT4, CCT5,
CCT6A, CCT6B, CCT7, CCT8, CCT8L2, CDC123, CDC42BPA, CDC42BPB, CDC42BPG, CDC7, CDK1, CDK10, CDK11, CDK12, CDK13, CDK14, CDK15, CDK16, CDK17, CDK18, CDK19, CDK2, CDK20, CDK3, CDK4,
CDK5, CDK6, CDK7, CDK8, CDK9, CDKL1, CDKL2, CDKL3, CDKL5, CENPE, CERK, CFTR, CHD1, CHD1L, CHD2, CHD3, CHD4, CHD5, CHD6, CHD7, CHD8, CHD9, CHEK2, CHORDC1, CHTF18,
CHUK, CIITA, CILK1, CIT, CKB, CKM, CKMT2, CLK1, CLK2, CLK3, CLK4, CLP1, CLPB, CMPK1, CNNM2, COASY, CPS1, CSF1R, CSK, CSNK1A1, CSNK1A1L, CSNK1D, CSNK1E, CSNK1G1, CSNK1G2,
CSNK1G3, CSNK2A1, CSNK2A2, DALRD3, DAPK1, DAPK2, DAPK3, DARS1, DARS2, DCAKD, DCK, DCLK1, DCLK2, DCLK3, DDR1, DDR2, DDX1, DDX10, DDX11, DDX17, DDX18, DDX19A, DDX20, DDX21, DDX23,
DDX24, DDX25, DDX27, DDX28, DDX31, DDX39A, DDX39B, DDX3X, DDX3Y, DDX4, DDX41, DDX42, DDX43, DDX46, DDX47, DDX49, DDX5, DDX50, DDX51, DDX52, DDX53, DDX54, DDX55, DDX56, DDX59,
DDX6, DDX60, DDX60L, DGKA, DGUOK, DHX15, DHX16, DHX29, DHX30, DHX32, DHX33, DHX34, DHX35, DHX36, DHX37, DHX38, DHX40, DHX57, DHX58, DHX8, DHX9, DICER1, DLG1, DLG2, DLG3,
DLG4, DLG5, DMPK, DNAH1, DNAH10, DNAH2, DNAH3, DNAH5, DNAH6, DNAH7, DNAH8, DNAH9, DNAJA1, DNAJA2, DNAJA3, DNAJA4, DNHD1, DQX1, DSTYK, DTYMK, DYNC1H1, DYNC2H1, DYRK1A, DYRK1B, DYRK2,
DYRK3, DYRK4, EARS2, EEF2K, EGFR, EIF2AK1, EIF2AK2, EIF2AK3, EIF2AK4, EIF2B2, EIF4A1, EIF4A2, EIF4A3, EIF4G1, ENPP1, EP400, EPHA1, EPHA10, EPHA2, EPHA3, EPHA4, EPHA5, EPHA6, EPHA7, EPHA8,
EPHB1, EPHB2, EPHB3, EPHB4, EPHB6, EPRS1, ERBB2, ERBB3, ERBB4, ERCC2, ERCC3, ERCC6, ERCC6L, ERCC6L2, ERF, ERN1, ERN2, EVI5L, F6TSW2, F7ALC4, F7B371, F7E5P0, F7GWL3, F7HHF9, FANCM,
FARS2, FARSA, FARSB, FBH1, FCSK, FER, FES, FGFR1, FGFR2, FGFR3, FGR, FICD, FIGN, FIGNL1, FLT1, FLT3, FLT4, FPGS, FPGT, FRK, FYN, GAK, GALK1, GALK2, GARS1,
GART, GCK, GET3, GMPS, GRK1, GRK2, GRK3, GRK5, GRK6, GRK7, GSK3A, GSK3B, GSS, GUCY2C, GUCY2D, GUCY2F, GUK1, HACL1, HARS1, HARS2, HASPIN, HCK, HELLS, HELQ, HELZ,
HFM1, HIPK1, HIPK2, HIPK3, HIPK4, HK1, HK2, HK3, HKDC1, HLTF, HNRNPU, HSPA13, HSPA14, HSPA1L, HSPA2, HSPA4, HSPA4L, HSPA5, HSPA8, HSPA9, HSPD1, HSPE1, HSPH1, HTT, HUNK,
HYOU1, IARS1, IARS2, IDE, IFIH1, IGF1R, IGHMBP2, IKBKB, IKBKE, ILK, INO80, INSR, INSRR, IPPK, IRAK1, IRAK2, IRAK3, IRAK4, ITK, ITM2B, ITM2C, ITPK1, ITPR3, JAK1, JAK2,
JAK3, KALRN, KARS1, KATNA1, KATNAL1, KATNAL2, KCNH7, KDR, KIF11, KIF12, KIF13A, KIF13B, KIF14, KIF15, KIF16B, KIF17, KIF18A, KIF18B, KIF19, KIF1A, KIF1B, KIF1C, KIF20A, KIF20B, KIF21A,
KIF21B, KIF22, KIF23, KIF24, KIF25, KIF26A, KIF26B, KIF27, KIF2A, KIF2B, KIF2C, KIF3A, KIF3B, KIF3C, KIF4A, KIF4B, KIF5A, KIF5B, KIF5C, KIF6, KIF7, KIF9, KIFBP, KIFC1, KIFC2,
KIFC3, KIT, KSR1, KSR2, LARS1, LARS2, LATS1, LATS2, LCK, LIG1, LIG3, LIMK1, LIMK2, LMTK1, LMTK2, LMTK3, LOC106992273, LOC114669853, LOC114669858, LOC114674453, LOC114675624, LOC693438, LOC693577, LOC695050, LOC702037,
LOC702125, LOC707493, LOC709412, LOC709576, LOC712203, LOC720015, LOC720054, LONP1, LONP2, LRGUK, LRRK1, LRRK2, LTK, LYN, MAGI1, MAGI2, MAGI3, MAK, MAMU-DOB, MAP2K1, MAP2K2, MAP2K3, MAP2K4, MAP2K5, MAP2K6,
MAP2K7, MAP3K1, MAP3K10, MAP3K11, MAP3K12, MAP3K13, MAP3K14, MAP3K15, MAP3K19, MAP3K2, MAP3K20, MAP3K21, MAP3K3, MAP3K4, MAP3K5, MAP3K6, MAP3K7, MAP3K8, MAP3K9, MAP4K1, MAP4K2, MAP4K3, MAP4K4, MAP4K5, MAPK1,
MAPK10, MAPK11, MAPK12, MAPK13, MAPK14, MAPK15, MAPK3, MAPK4, MAPK6, MAPK7, MAPK8, MAPK9, MAPKAPK2, MAPKAPK3, MAPKAPK5, MARK1, MARK2, MARK3, MARK4, MARS1, MARS2, MAST1, MAST2, MAST3, MAST4,
MASTL, MAT1A, MAT2A, MATK, MCCC1, MCM2, MCM3, MCM4, MCM5, MCM6, MCM7, MCM8, MCM9, MCMDC2, MDN1, MELK, MERTK, MET, MINK1, MKKS, MKNK1, MKNK2, MLH1, MLH3, MLKL,
MOB4, MOK, MORC2, MOS, MPP1, MPP2, MPP3, MPP4, MPP7, MSH3, MSH4, MSH5, MST1R, MTHFD1, MTHFD1L, MTHFS, MTPAP, MTREX, MUSK, MVK, MYH1, MYH10, MYH11, MYH13, MYH14,
MYH15, MYH16, MYH3, MYH4, MYH6, MYH7B, MYH9, MYLK, MYLK2, MYLK3, MYLK4, MYO10, MYO15A, MYO15B, MYO16, MYO18A, MYO18B, MYO19, MYO1A, MYO1C, MYO1D, MYO1E, MYO1F, MYO1G, MYO1H,
MYO3A, MYO3B, MYO5A, MYO5B, MYO5C, MYO6, MYO7A, MYO7B, MYO9A, MYO9B, N4BP2, NADSYN1, NAIP, NARS1, NARS2, NAT10, NAV2, NAV3, NEK1, NEK10, NEK11, NEK2, NEK3, NEK4, NEK5,
NEK6, NEK7, NEK8, NEK9, NIM1K, NLK, NLRC3, NLRC4, NLRC5, NLRP1, NLRP10, NLRP11, NLRP12, NLRP13, NLRP14, NLRP2, NLRP4, NLRP5, NLRP6, NLRP7, NLRP8, NLRP9, NLRX1, NME7, NOD1,
NOD2, NPR1, NPR2, NRBP1, NRBP2, NRK, NSF, NT5C2, NTRK1, NTRK2, NTRK3, NUAK1, NUAK2, NUBP1, NUBP2, NUBPL, NVL, OAS2, OAS3, OBSCN, OLA1, ORC1, ORC4, OXSR1, P2RX1,
P2RX2, P2RX3, P2RX4, P2RX5, P2RX6, P2RX7, PAK1, PAK2, PAK3, PAK4, PAK5, PAK6, PALS1, PALS2, PAN3, PANK1, PANK2, PANK3, PANK4, PAPSS1, PAPSS2, PARS2, PASK, PBK, PC,
PCCA, PDGFRA, PDGFRB, PDIK1L, PDK1, PDK2, PDK3, PDK4, PDPK1, PDXK, PEAK1, PEX1, PEX6, PFKFB1, PFKFB2, PFKFB3, PFKFB4, PFKL, PFKM, PFKP, PHKG1, PHKG2, PI4K2A, PIF1, PIK3R4,
PIKFYVE, PIM1, PIM2, PIM3, PINK1, PIP4K2A, PIP4K2B, PIP4K2C, PIP5K1A, PIP5K1B, PIP5K1C, PIP5KL1, PKDCC, PKMYT1, PKN1, PKN2, PKN3, PLK1, PLK2, PLK3, PLK4, PLK5, PMS1, PMS2, PMVK,
PNCK, POLQ, POMK, PPIP5K2, PPP5C, PRAG1, PRKAA1, PRKAA2, PRKACA, PRKACB, PRKACG, PRKAG2, PRKCA, PRKCB, PRKCD, PRKCE, PRKCG, PRKCH, PRKCI, PRKCQ, PRKCZ, PRKD1, PRKD2, PRKD3, PRKG1,
PRKG2, PRKX, PRP4K, PRPS1, PSKH1, PSKH2, PSMB8, PSMC1, PSMC2, PSMC3, PSMC4, PSMC5, PSMC6, PTK2, PTK2B, PTK6, PTK7, PTPA, PXK, PYGL, QARS1, RAD51, RAD51B, RAD51C, RAD51D,
RAD54B, RAD54L, RAD54L2, RAF1, RARS1, RARS2, RBKS, RECQL, RECQL5, RET, RFC1, RFC2, RFC4, RFC5, RHOBTB3, RICTOR, RIGI, RIMKLA, RIMKLB, RIOK1, RIOK2, RIOK3, RIPK1, RIPK2, RIPK3,
RIPK4, RNASEL, RNGTT, ROCK1, ROCK2, ROR1, ROR2, ROS1, RPS6KA1, RPS6KA2, RPS6KA3, RPS6KA4, RPS6KA5, RPS6KA6, RPS6KB1, RPS6KB2, RPS6KC1, RPS6KL1, RSKR, RUNX1, RUNX2, RUNX3, RUVBL1, RUVBL2, RYK,
SARS1, SARS2, SBK1, SBK2, SBK3, SCYL1, SCYL2, SCYL3, SEPHS1, SGK1, SGK2, SGK3, SHPRH, SIK1, SIK2, SIK3, SKIC2, SLC12A4, SLC22A4, SLC22A5, SLK, SMARCA1, SMARCA2, SMARCA4, SMARCA5,
SMARCAD1, SMARCAL1, SMC1A, SMC1B, SMC2, SMC3, SMC4, SMCHD1, SNRK, SNRNP200, SNTB2, SPAST, SPEG, SPG7, SPHK1, SPHK2, SPO11, SRC, SRCAP, SRMS, SRPK1, SRPK2, SRPK3, STARD9, STK10,
STK11, STK16, STK17A, STK17B, STK24, STK25, STK26, STK3, STK31, STK32A, STK32B, STK32C, STK33, STK35, STK36, STK38, STK38L, STK39, STK4, STK40, STKLD1, STRADA, STRADB, STT3A, STYK1,
SUCLA2, SUCLG2, SUPV3L1, SWAP70, SYK, SYN1, SYN2, SYN3, TAOK1, TAOK2, TAOK3, TAP1, TAP2, TARS1, TARS2, TARS3, TBCK, TBK1, TCP1, TDG, TDRD9, TEC, TEK, TEP1, TESK1,
TESK2, TEX14, TGFBR1, TGFBR2, THG1L, TIE1, TJP1, TJP2, TJP3, TK1, TK2, TKFC, TLK1, TLK2, TLR9, TNIK, TNK1, TNK2, TNNI3K, TOP1, TOP2A, TOP2B, TOR1A, TOR1B, TOR2A,
TOR3A, TOR4A, TP53RK, TPK1, TRANK1, TRIB1, TRIB2, TRIB3, TRIO, TRIP13, TRIT1, TRPM4, TRPM6, TRPM7, TSSK2, TSSK3, TSSK4, TSSK6, TTBK1, TTBK2, TTC12, TTF2, TTK, TTLL9, TTN,
TWF1, TWNK, TYK2, TYRO3, UBA2, UCK1, UCK2, UCKL1, UHMK1, ULK1, ULK2, ULK3, ULK4, UPF1, VARS1, VARS2, VCP, VPS35, VPS4A, VPS4B, VRK1, VRK2, VRK3, VWA1, VWA8,
WARS1, WARS2, WEE1, WEE2, WNK1, WNK2, WNK3, WNK4, WRN, WRNIP1, XRCC2, XRCC3, YARS1, YARS2, YES1, YME1L1, YTHDC2, ZAP70, ZNF346, ZNF592, ZRANB3

Genes annotated directly: enables, IEA; IBA (11):
ABCF2, ABCD2, HSP90AB1, ATP5F1A, HSP90B1, ABCD1, RTEL1, ABCD3, ABCF3, SRR, TRAP1

Genes annotated directly: enables, IBA; IEA (11):
A0A1D5Q6J4, F6PM91, RRM1, ABCF1, LOC719690, P2RY1, CLPX, ABCD4, LIG4, HSP90AA1, ABCE1

Genes annotated directly: enables, IEA | contributes to, IEA (4):
ABCG5, ABCG8, MSH2, MSH6

GO term: ATP binding
Binding to ATP, adenosine 5'-triphosphate, a universally important coenzyme and enzyme regulator.
Identifier: GO:0005524
Synonyms: Mg-ATP binding; MgATP binding
Parent terms: is a adenyl ribonucleotide binding; is a purine ribonucleoside triphosphate binding; is a anion binding
